# PLAGL2 (PLAG1 like zinc finger 2)

Organism: Homo sapiens
Source: DoRothEA, low-confidence levels D and E
Confidence scale: A (highest, curated) to E (lowest, predicted from motifs or co-expression)

Confidence E, positive mode of regulation (230):
AAMDC, ABHD17B, ABT1, ACOX1, ACTB, AGPAT3, AHCY, ALG2, APH1A, ARID1A, ATP1A1, BAG5, BAHD1, BAK1, BEND3, BRPF1, BRPF3, C1orf116, CASP3, CCDC120, CCNJ, CCNYL1, CDH1, CDK5R1, CDPF1,
CEBPG, CEP170B, CHAMP1, CHRNA10, CLCN5, CLINT1, CLP1, CLUH, CNOT11, CNOT12, COMMD10, CRACDL, CRAMP1, CRB3, CRTAP, CTR9, CYP27B1, DDX28, DESI1, DGCR8, DNAJC5, EAF1, EI24, EIF1AD, ELK1,
ELOA, ESRP2, ETV3, EXOC8, FAF2, FAM167A, FASN, FASTKD5, FRAT2, FRMD8, GCC1, GID8, GNG11, GPN2, GPR157, GPR75, GSKIP, GTF3C4, HIC2, HMGB3, HMGCR, HOMEZ, HPS6, HS6ST1, IGF2,
IPPK, IRF5, ISG20L2, ITGA7, KBTBD8, KCNJ14, KLF16, KLF5, KLHL36, KMT2D, LARP1, LCMT2, LETM1, LMTK2, LNX2, LRATD2, MAD2L1BP, MAOB, MAP3K9, MAPK13, MARS2, MCL1, MED18, MED26, MEOX2,
METAP2, MGST3, MICAL2, MICOS10, MIEF1, MON1B, MTA2, MTF1, MYCT1, N4BP1, NCF2, NECTIN1, NEU3, NIBAN2, NIP7, NKIRAS2, NRAS, OPA3, ORC1, P2RX5-TAX1BP3, PDE12, PGAM5, PIGS, PITPNA, PLEKHG6,
PLPP7, PMPCA, PNPO, POFUT1, POGK, POLR1C, PPP1CA, PRKCZ, PROSER1, PRRG4, PTPN1, PTRH2, PYGM, RAB11FIP1, RAB11FIP4, RAMAC, RBM15B, RBM47, RGP1, RIPK1, RRP1B, RTL10, SACK1F, SACK1G, SCAMP2,
SEC24C, SERPINA3, SESN2, SF3B4, SFPQ, SFTPC, SGPL1, SGPP2, SH3BP5L, SLC25A44, SLC29A1, SLC35A2, SLC41A1, SLC52A3, SLC71A2, SMCR8, SMG8, SNIP1, SOCS7, SOWAHC, SPARC, SPATA2, SPRING1, SPTBN2, SPTY2D1,
SRCAP, SRSF9, STARD7, STK35, STX8, TADA2B, TET3, TFAM, TFIP11, TLNRD1, TM9SF4, TMEM102, TMEM127, TMEM164, TMEM248, TMEM86A, TRIM14, TSPAN3, TUBA1C, TUBB1, TUBB4B, TWNK, TXLNA, UBE2E2, UBN1,
UCK2, USP22, UTP3, VEGFB, VPS37B, WWC1, YRDC, YTHDF1, YTHDF2, ZBED4, ZBTB39, ZBTB5, ZBTB7A, ZBTB7B, ZCCHC3, ZCRB1, ZDHHC5, ZFP3, ZNF200, ZNF212, ZNF25, ZNF281, ZNF317, ZNF324, ZNF440,
ZNF552, ZNF629, ZNF710, ZNF746, ZNF778
